Disease: exfoliation syndrome
Species: Danio rerio
Database: Alliance of Genome Resources disease annotations
Description: A phacogenic glaucoma that is characterized by open-angle glaucoma related to deposition of extracellular fibrillar material in anterior segment structures, which blocks aqueous fluid outflow, raises intraocular pressure, and leads to eventual optic nerve atrophy and visual field loss. Exfoliation syndrome has symptom progressive decreased vision, especially peripheral vision. Exfoliation syndrome is caused by age-related deposition of fibrillar material in anterior segment structures.
Identifier: DOID:13641
Synonyms: exfoliation glaucoma; exfoliation syndromes; Exfoliative Syndrome; exfoliative syndromes; Glaucoma Capsulare; LOXL1-RELATED CONDITION
Parent terms: is a phacogenic glaucoma; is a syndrome; is a iris disease
Evidence codes: IEA electronic annotation

Associated genes (20):
- acvr1l (activin A receptor, type 1 like): implicated via orthology, IEA based on ACVR1 (Hsa)
- apoea (apolipoprotein Ea): implicated via orthology, IEA based on APOE (Hsa)
- apoeb (apolipoprotein Eb): implicated via orthology, IEA based on APOE (Hsa)
- cav1 (caveolin 1): implicated via orthology, IEA based on CAV1 (Hsa)
- clu (clusterin): implicated via orthology, IEA based on CLU (Hsa)
- edn1 (endothelin 1): marker via orthology, IEA based on EDN1 (Hsa)
- elna (elastin a): marker via orthology, IEA based on ELN (Hsa)
- elnb (elastin b): marker via orthology, IEA based on ELN (Hsa)
- gstm.1 (glutathione S-transferase mu, tandem duplicate 1): implicated via orthology, IEA based on GSTM1 (Hsa)
- gstm.2 (glutathione S-transferase mu tandem duplicate 2): implicated via orthology, IEA based on GSTM1 (Hsa)
- gstt1a (glutathione S-transferase theta 1a): marker via orthology, IEA based on GSTT1 (Hsa) | implicated via orthology, IEA based on GSTT1 (Hsa)
- gstt1b (glutathione S-transferase theta 1b): implicated via orthology, IEA based on GSTT1 (Hsa) | marker via orthology, IEA based on GSTT1 (Hsa)
- loxl1 (lysyl oxidase like 1): marker via orthology, IEA based on LOXL1 (Hsa) | implicated via orthology, IEA based on LOXL1 (Hsa), Loxl1 (Mmu); IEA based on LOXL1 (Hsa)
- lyst (lysosomal trafficking regulator): implicated via orthology, IEA based on Lyst (Mmu)
- mmp9 (matrix metallopeptidase 9): implicated via orthology, IEA based on MMP9 (Hsa)
- optn (optineurin): implicated via orthology, IEA based on OPTN (Hsa)
- pon1 (paraoxonase 1): marker via orthology, IEA based on PON1 (Hsa)
- sod2 (superoxide dismutase 2, mitochondrial): marker via orthology, IEA based on SOD2 (Hsa)
- stra6 (signaling receptor and transporter of retinol STRA6): marker via orthology, IEA based on STRA6 (Hsa)
- tlr4ba (toll-like receptor 4b, duplicate a): implicated via orthology, IEA based on TLR4 (Hsa)
